# interleukin-15-mediated signaling pathway

Organism: Bos taurus
Source: Gene Ontology annotations
Aspect: biological process
Evidence codes: IEA electronic annotation; ISS sequence or structural similarity

The series of molecular signals initiated by interleukin-15 binding to its receptor on the surface of a target cell, and ending with the regulation of a downstream cellular process, e.g. transcription.

Genes annotated directly (2):
- IL15 (interleukin 15): involved in, ISS; IEA
- IL2RG (interleukin 2 receptor subunit gamma): involved in, IEA; ISS

Genes annotated directly: involved in, IEA (5):
- CD4 (CD4 molecule)
- IL15RA (interleukin 15 receptor subunit alpha)
- IL2RB (interleukin 2 receptor subunit beta)
- JAK3 (Janus kinase 3)
- STAT3 (signal transducer and activator of transcription 3)

Identifier: GO:0035723
Synonyms: IL-15-mediated signaling pathway; interleukin-15-mediated signalling pathway
Parent terms: is a cytokine-mediated signaling pathway; part of cellular response to interleukin-15
